Organism: Homo sapiens
Source: Rat Genome Database disease ontology annotations
Evidence codes: EXP inferred from experiment; IAGP association of genotype and phenotype; ISS sequence or structural similarity

Genes annotated directly (4):
- PORCN (porcupine O-acyltransferase): EXP from CTD PMID:17546030; IAGP from ClinVar; IAGP from OMIM; 7 more
- PTCH1 (patched 1): IAGP from ClinVar PMID:11941477; IAGP from ClinVar PMID:16199547; IAGP from ClinVar PMID:18502968; 4 more
- PTCH2 (patched 2): IAGP from ClinVar PMID:18285427
- SUFU (SUFU negative regulator of hedgehog signaling): IAGP from ClinVar PMID:28492532

Disease: focal dermal hypoplasia
A syndrome characterized at birth by streaks of very thin skin (dermal hypoplasia), cutis aplasia, and telangiectases, and has material basis in heterozygous mutation in the PORCN gene on chromosome Xp11.23.
Identifier: DOID:2120
Synonyms: DHOF; FDH; focal dermal hypoplasias; FODH; Goltz's syndrome; Goltz-Gorlin syndrome
Parent terms: is a X-linked dominant disease; is a dysostosis; is a ectodermal dysplasia
